# Pseudohypoaldosteronism, Type IIB

Organism: Rattus norvegicus
Source: Rat Genome Database disease ontology annotations
Evidence codes: ISO sequence orthology

Genes annotated directly (1):
- Wnk4 (WNK lysine deficient protein kinase 4): ISO from CTD; ISO from OMIM; ISO from ClinVar PMID:11498583

Identifier: DOID:9006551
Synonyms: PHA2B; PSEUDOHYPOALDOSTERONISM TYPE 2B; WNK4-RELATED CONDITION
Parent terms: is a pseudohypoaldosteronism
